Organism: Drosophila melanogaster
Source: Gene Ontology annotations
Aspect: molecular function
Evidence codes: EXP inferred from experiment; IBA biological aspect of ancestor; IDA direct assay; IEA electronic annotation

Genes annotated directly (4):
- Gen (XPG-like endonuclease): enables, IDA PMID:15576351
- Rrp1 (Recombination repair protein 1): enables, EXP PMID:16507570; EXP PMID:1713691; EXP PMID:8918793; IEA; 1 more
- Snp (Snipper): enables, IDA PMID:17135487
- WRNexo: enables, IDA PMID:22562358; IDA PMID:24378758

GO term: double-stranded DNA 3'-5' DNA exonuclease activity
Catalysis of the sequential cleavage of mononucleotides from a free 3' terminus of a double-stranded DNA molecule.
Identifier: GO:0008311
Synonyms: double-stranded DNA 3'-5' exodeoxyribonuclease activity
Parent terms: is a 3'-5'-DNA exonuclease activity; is a double-stranded DNA exodeoxyribonuclease activity
